hsa-miR-4467
Homo sapiens, Harmonizome dataset TargetScan Predicted Conserved microRNA Targets

Link: http://www.targetscan.org/cgi-bin/targetscan/vert_70/targetscan.cgi?mirg=hsa-miR-4467
Set type: microRNA
Association: target gene-microRNA associations predicted using conserved miRNA seed sequences
Measurement: association by computational motif search

Genes (23):
- VCF1 (VCP nuclear cofactor family member 1)
- KBTBD2 (kelch repeat and BTB domain containing 2)
- LINC01465 (long independently transcribed non-coding RNA 1465)
- FBXL16 (F-box and leucine rich repeat protein 16)
- JPH4 (junctophilin 4)
- SMARCD2 (SWI/SNF related BAF chromatin remodeling complex subunit D2)
- FAM219A (family with sequence similarity 219 member A)
- NANOS1 (nanos C2HC-type zinc finger 1)
- CRTC1 (CREB regulated transcription coactivator 1)
- EGR4 (early growth response 4)
- SOX3 (SRY-box transcription factor 3)
- CCNP (cyclin P)
- SF1 (splicing factor 1)
- JUNB (JunB proto-oncogene, AP-1 transcription factor subunit)
- RPRML (reprimo like)
- WDTC1 (WD and tetratricopeptide repeats 1)
- SCRT1 (scratch family transcriptional repressor 1)
- CAMK2N2 (calcium/calmodulin dependent protein kinase II inhibitor 2)
- MIDEAS (mitotic deacetylase associated SANT domain protein)
- ZBTB7B (zinc finger and BTB domain containing 7B)
- NFYA (nuclear transcription factor Y subunit alpha)
- NDOR1 (NADPH dependent diflavin oxidoreductase 1)
- SHISA9 (shisa family member 9)
